Organism: Drosophila melanogaster
Source: Alliance of Genome Resources curated wild-type expression

Genes expressed here (3):
- ey (eyeless): (adult stage, in situ reporter) PMID:18395827
- Mef2 (Myocyte enhancer factor 2): (adult stage, in situ reporter) PMID:19140035
- Tab2 (TAK1-associated binding protein 2): (adult stage, in situ reporter) PMID:18395827; (adult stage, in situ reporter) PMID:19140035

Structure: mushroom body beta lobe core layer
Inner-most layer of the mushroom body beta lobe.
Identifier: FBbt:00100263
Synonyms: beta-c; betac; mushroom body beta lobe core stratum
Parent terms: is a mushroom body beta lobe layer
